# XBP1 TARGET SECRETORY

Organism: Homo sapiens
Source: SignatureDB (Staudt laboratory)

Genes (49):
- ARF3
- ATP2A2
- COPE
- DAD1
- DDOST
- DNAJB9
- DNAJC10
- DNAJC3
- EDEM1
- ERGIC1
- FKBP14
- HERPUD1
- HM13
- HSP90B1
- HSPA5
- ITGAM
- LMAN1
- MCFD2
- MGAT2
- MOGS
- OS9
- PDIA3
- PDIA4
- PDIA5
- PLOD1
- PPIB
- RABAC1
- RHOQ
- RPN1
- SEC23B
- SEC24C
- SEC61A1
- SEC61G
- SLC30A5
- SLC33A1
- SPCS3
- SRP54
- SRP9
- SRPRA
- SSR1
- SSR3
- SSR4
- ST6GALNAC4
- SYVN1
- TMED10
- TRAM1
- TXNDC5
- UAP1
- USO1
